Organism: Saccharomyces cerevisiae S288C
Source: Gene Ontology annotations
Aspect: molecular function
Evidence codes: IBA biological aspect of ancestor; IEA electronic annotation; IGI genetic interaction; RCA reviewed computational analysis

Genes annotated directly (2):
- GLG1: enables, IGI with GLG2 PMID:8524228; IEA; IBA; RCA (part of glycogen biosynthetic process; occurs in cytosol; has input UDP-alpha-D-glucose(2-); has input protein-containing complex; has output hydron); 1 more
- GLG2: enables, IGI with GLG1 PMID:8524228; IEA; IBA; RCA (part of glycogen biosynthetic process; occurs in cytosol; has input UDP-alpha-D-glucose(2-); has input protein-containing complex; has output hydron); 1 more

GO term: glycogenin glucosyltransferase activity
Catalysis of the reaction: UDP-glucose + glycogenin = UDP + glucosylglycogenin. This first reaction is a self glucosylation. Further UDP-glucose goups are added to the [1,4-alpha-D-glucosyl](n) group of glycogenin until a length of about 5-13 residues.
Identifier: GO:0008466
Synonyms: 1,4alpha-glucan-protein synthase (UDP-forming) activity; alpha-1,4-glucan-protein synthase (UDP-forming) activity
Parent terms: is a UDP-glucosyltransferase activity
